Disease: endometrial serous adenocarcinoma
Species: Rattus norvegicus
Database: Rat Genome Database disease ontology annotations
Description: A uterine corpus cancer that is characterized histologically by papillae with fibrovascular cores, marked nuclear atypia, psammoma bodies and cilia.
Identifier: DOID:5750
Synonyms: PAPILLARY CARCINOMA OF THE CORPUS UTERI; type 2 endometrial cancer; Type 2 endometrial carcinoma; Type II endometrial cancer; type II endometrial carcinoma; UPSC
Parent terms: is a endometrial adenocarcinoma; is a serous cystadenocarcinoma; is a uterine corpus cancer
Evidence codes: ISO sequence orthology

Genes annotated directly (2):
- Msh6 (mutS homolog 6): ISO from ClinVar PMID:18269114
- Brca2 (BRCA2, DNA repair associated): susceptibility, ISO PMID:16650962
